Phenotype: abnormal paranode morphology
Species: Mus musculus
Database: Mouse Genome Informatics, Mammalian Phenotype annotations of single-gene genotypes
Description: any structural anomaly of the axon region immediately adjacent to nodes of Ranvier, where a series of cytoplasmic loops from the overlying glial cell form septate-like junctions with the axon; the axoglial junctions act as a diffusion barrier between the node and internode
Identifier: MP:0010734
Synonyms: abnormal axon paranodal region morphology; abnormal axon paranode morphology
Parent terms: is a abnormal axon morphology
Child terms with annotated genes: abnormal paranodal axoglial junction morphology (3)

Genes whose perturbation gives this phenotype (5):
- Cntnap1 (contactin associated protein-like 1): Cntnap1<shm>/Cntnap1<shm> PMID:19816196; Cntnap1<em1Bhat>/Ccr10/Cntnap1<tm1Bhat> PMID:37862170; Cntnap1<em2Bhat>/Ccr10/Cntnap1<tm1Bhat> PMID:37862170
- Gal3st1 (galactose-3-O-sulfotransferase 1): Gal3st1<tm1Kho>/Gal3st1<tm1Kho> PMID:20506478
- Gnpat (glyceronephosphate O-acyltransferase): Gnpat<tm1Just>/Gnpat<tm1Just> PMID:19270340
- Hspg2 (perlecan (heparan sulfate proteoglycan 2)): Hspg2<tm1Soni>/Hspg2<tm1Soni> PMID:22449950
- Qki (quaking, KH domain containing RNA binding): Qki<qk-shk>/Qki<qk-shk> PMID:20506478

Further genes annotated to more specific terms (1):
- Epb41l3 (erythrocyte membrane protein band 4.1 like 3)
